Gene set: 16007577-Table2
Species: Homo sapiens
Database: Harmonizome dataset GeneSigDB Published Gene Signatures
Study: PMID:16007577
Link: http://genesigdb.org/genesigdb/signaturedetail.jsp?signatureId=16007577-Table2
Set type: PubMedID
Association: gene-PubMedID associations by PubMedID of publication reporting gene signature
Measurement: association by data aggregation

Genes (29):
- REEP5 (receptor accessory protein 5)
- THBS2 (thrombospondin 2)
- MXI1 (MAX interactor 1, dimerization protein)
- EPS8 (EGFR pathway substrate 8, signaling adaptor)
- IGFBP6 (insulin like growth factor binding protein 6)
- NPC1 (NPC intracellular cholesterol transporter 1)
- YES1 (YES proto-oncogene 1, Src family tyrosine kinase)
- PTPRK (protein tyrosine phosphatase receptor type K)
- LTBP1 (latent transforming growth factor beta binding protein 1)
- ITGB5 (integrin subunit beta 5)
- MUC1 (mucin 1, cell surface associated)
- BIN1 (bridging integrator 1)
- SHLD2 (shieldin complex subunit 2)
- PTPRM (protein tyrosine phosphatase receptor type M)
- IGFBP7 (insulin like growth factor binding protein 7)
- HTRA1 (HtrA serine peptidase 1)
- MT3 (metallothionein 3)
- CDH13 (cadherin 13)
- ITPR3 (inositol 1,4,5-trisphosphate receptor type 3)
- CTSD (cathepsin D)
- MDK (midkine)
- IGFBP3 (insulin like growth factor binding protein 3)
- CYP1B1 (cytochrome P450 family 1 subfamily B member 1)
- PDGFRB (platelet derived growth factor receptor beta)
- CDH2 (cadherin 2)
- TIMP3 (TIMP metallopeptidase inhibitor 3)
- TCEA2 (transcription elongation factor A2)
- PKN1 (protein kinase N1)
- RRAS (RAS related)
